Organism: Homo sapiens
Source: Enrichr library GeDiPNet 2023
Set type: genes associated with a disease
Resource: http://gedipnet.bicnirrh.res.in/

Genes (122):
- SPECC1L (sperm antigen with calponin homology and coiled-coil domains 1 like)
- TTN-AS1 (TTN antisense RNA 1)
- SMAD1 (SMAD family member 1)
- SLC25A24 (solute carrier family 25 member 24)
- MED12 (mediator complex subunit 12)
- IFIH1 (interferon induced with helicase C domain 1)
- LAMB2 (laminin subunit beta 2)
- PPCS (phosphopantothenoylcysteine synthetase)
- BANF1 (barrier to autointegration nuclear assembly factor 1)
- HYDIN (HYDIN axonemal central pair apparatus protein)
- BSCL2 (BSCL2 lipid droplet biogenesis associated, seipin)
- ATP5F1A (ATP synthase F1 subunit alpha)
- SLC37A4 (solute carrier family 37 member 4)
- GBA1 (glucosylceramidase beta 1)
- EOGT (EGF domain specific O-linked N-acetylglucosamine transferase)
- COL1A1 (collagen type I alpha 1 chain)
- MPL (MPL proto-oncogene, thrombopoietin receptor)
- DIPK1A (divergent protein kinase domain 1A)
- MT-CO2 (mitochondrially encoded cytochrome c oxidase II)
- RPL5 (ribosomal protein L5)
- LIFR (LIF receptor subunit alpha)
- SNX10 (sorting nexin 10)
- MLX (MAX dimerization protein MLX)
- TBX4 (T-box transcription factor 4)
- LIPT1 (lipoyltransferase 1)
- SFTPA2 (surfactant protein A2)
- LIPA (lipase A, lysosomal acid type)
- NFU1 (NFU1 iron-sulfur cluster scaffold)
- SCARB2 (scavenger receptor class B member 2)
- CCN2 (cellular communication network factor 2)
- PIGA (phosphatidylinositol glycan anchor biosynthesis class A)
- THPO (thrombopoietin)
- MT-TS1 (mitochondrially encoded tRNA serine 1 (UCN))
- AGPAT2 (1-acylglycerol-3-phosphate O-acyltransferase 2)
- MT-CO1 (mitochondrially encoded cytochrome c oxidase I)
- TCIRG1 (T cell immune regulator 1, ATPase H+ transporting V0 subunit a3)
- TTN (titin)
- PPARG (peroxisome proliferator activated receptor gamma)
- MT-TQ (mitochondrially encoded tRNA glutamine)
- GDF2 (growth differentiation factor 2)
- ABCA3 (ATP binding cassette subfamily A member 3)
- COG1 (component of oligomeric golgi complex 1)
- FIG4 (FIG4 phosphoinositide 5-phosphatase)
- NFIX (nuclear factor I X)
- KRAS (KRas proto-oncogene, GTPase)
- CLCN7 (Cl-/H+ antiporter 7)
- SARS2 (seryl-tRNA synthetase 2, mitochondrial)
- SMAD4 (SMAD family member 4)
- ACTA2 (actin alpha 2, smooth muscle)
- CCR6 (C-C motif chemokine receptor 6)
- PIGN (phosphatidylinositol glycan anchor biosynthesis class N)
- CHST3 (carbohydrate sulfotransferase 3)
- HDAC5 (histone deacetylase 5)
- FGFR1 (fibroblast growth factor receptor 1)
- MT-TL1 (mitochondrially encoded tRNA leucine 1 (UUA/G))
- PDSS1 (decaprenyl diphosphate synthase subunit 1)
- ALMS1 (ALMS1 centrosome and basal body associated protein)
- MT-TS2 (mitochondrially encoded tRNA serine 2 (AGU/C))
- GJA1 (gap junction protein alpha 1)
- IL12B (interleukin 12B)
- MT-TW (mitochondrially encoded tRNA tryptophan)
- UBE2A (ubiquitin conjugating enzyme E2 A)
- NOTCH1 (notch receptor 1)
- ARHGAP31 (Rho GTPase activating protein 31)
- HLA-DPA1 (major histocompatibility complex, class II, DP alpha 1)
- PAM16 (presequence translocase associated motor 16)
- VAC14 (VAC14 component of PIKFYVE complex)
- MT-TF (mitochondrially encoded tRNA phenylalanine)
- CAVIN1 (caveolae associated protein 1)
- MGP (matrix Gla protein)
- DOCK6 (dedicator of cytokinesis 6)
- IRF5 (interferon regulatory factor 5)
- TERT (telomerase reverse transcriptase)
- MUC5B (mucin 5B, oligomeric mucus/gel-forming)
- GJB2 (gap junction protein beta 2)
- MT-ND6 (mitochondrially encoded NADH dehydrogenase 6)
- HDAC4 (histone deacetylase 4)
- MT-ND4 (mitochondrially encoded NADH dehydrogenase 4)
- KIAA0319L (KIAA0319 like)
- SFTPC (surfactant protein C)
- KRT8 (keratin 8)
- ACVRL1 (activin A receptor like type 1)
- STAT1 (signal transducer and activator of transcription 1)
- HDAC1 (histone deacetylase 1)
- IKBKG (inhibitor of nuclear factor kappa B kinase regulatory subunit gamma)
- SFTPB (surfactant protein B)
- HLA-B (major histocompatibility complex, class I, B)
- ENG (endoglin)
- MT-TH (mitochondrially encoded tRNA histidine)
- EIF2AK4 (eukaryotic translation initiation factor 2 alpha kinase 4)
- KCNA5 (potassium voltage-gated channel subfamily A member 5)
- PMS2 (PMS1 homolog 2, mismatch repair system component)
- EPAS1 (endothelial PAS domain protein 1)
- COL1A2 (collagen type I alpha 2 chain)
- BMPR1B (bone morphogenetic protein receptor type 1B)
- MT-ND5 (mitochondrially encoded NADH dehydrogenase 5)
- HLA-DRB1 (major histocompatibility complex, class II, DR beta 1)
- HSPG2 (heparan sulfate proteoglycan 2)
- FOXF1 (forkhead box F1)
- G6PC3 (glucose-6-phosphatase catalytic subunit 3)
- FOS (Fos proto-oncogene, AP-1 transcription factor subunit)
- TNFSF11 (TNF superfamily member 11)
- CACNA1D (calcium voltage-gated channel subunit alpha1 D)
- PHIP (PHIP subunit of CUL4-Ring ligase complex)
- NKX2-1 (NK2 homeobox 1)
- CAV1 (caveolin 1)
- HBB (hemoglobin subunit beta)
- LAMA2 (laminin subunit alpha 2)
- VHL (von Hippel-Lindau tumor suppressor)
- SMAD9 (SMAD family member 9)
- FLNA (filamin A)
- BMPR2 (bone morphogenetic protein receptor type 2)
- COLQ (collagen like tail subunit of asymmetric acetylcholinesterase)
- KRT18 (keratin 18)
- NOD2 (nucleotide binding oligomerization domain containing 2)
- JAK2 (Janus kinase 2)
- RBPJ (recombination signal binding protein for immunoglobulin kappa J region)
- IDUA (alpha-L-iduronidase)
- MT-ND1 (mitochondrially encoded NADH dehydrogenase 1)
- MT-CO3 (mitochondrially encoded cytochrome c oxidase III)
- DLL4 (delta like canonical Notch ligand 4)
- KCNK3 (potassium two pore domain channel subfamily K member 3)

Gene list: Pulmonary Arterial Hypertension
